Organism: Rattus norvegicus
Source: Rat Genome Database disease ontology annotations
Evidence codes: IDA direct assay; IEP expression pattern; ISO sequence orthology

Genes annotated directly (12):
- Ccl1 (C-C motif chemokine ligand 1): ISO PMID:12600821
- Ccl11 (C-C motif chemokine ligand 11): IEP PMID:15181185; ISO PMID:12600821
- Ccl17 (C-C motif chemokine ligand 17): ISO PMID:15466387
- Ccl2 (C-C motif chemokine ligand 2): ISO PMID:12600821 | treatment, IDA PMID:9042155
- Ccl22 (C-C motif chemokine ligand 22): ISO PMID:12600821; ISO PMID:15466387
- Ccl4 (C-C motif chemokine ligand 4): ISO PMID:21273392
- Cxcl10 (C-X-C motif chemokine ligand 10): ISO PMID:21273392
- Cxcl9 (C-X-C motif chemokine ligand 9): ISO PMID:21273392
- Il13 (interleukin 13): treatment, ISO PMID:10857756
- Sod2 (superoxide dismutase 2): ISO from CTD PMID:10673208
- Tlr3 (toll-like receptor 3): ISO PMID:19009529
- Tlr9 (toll-like receptor 9): ISO PMID:17853411; ISO from CTD PMID:19797157

Disease: Respiratory Tract Granuloma
Granulomatous disorders affecting one or more sites in the respiratory tract.
Identifier: DOID:9002287
Synonyms: Respiratory Tract Granulomas
Parent terms: is a respiratory system disease; is a Granuloma
